Organism: Saccharomyces cerevisiae S288C
Source: Gene Ontology annotations
Aspect: biological process
Evidence codes: IBA biological aspect of ancestor; IGI genetic interaction; IMP mutant phenotype

Genes annotated directly (2):
- KAR9 (Kar9p): involved in, IMP PMID:22385961; IBA
- NUD1 (Nud1p): involved in, IGI with KAR9 PMID:22385961; IMP PMID:22385961

Further genes annotated to more specific terms (20):
- ARP1 (actin-related protein 1)
- ARP10 (Arp10p)
- BIK1 (Bik1p)
- BNI1 (formin BNI1)
- DMA1 (ubiquitin-conjugating protein DMA1)
- DMA2 (ubiquitin-conjugating protein DMA2)
- DYN1 (dynein heavy chain)
- DYN2 (dynein light chain)
- DYN3 (dynein light intermediate chain)
- JNM1 (Jnm1p)
- KIP3 (tubulin-dependent ATPase KIP3)
- LDB18 (Ldb18p)
- MYO2 (myosin 2)
- NIP100 (Nip100p)
- PAC1 (Pac1p)
- PAC11 (dynein intermediate chain)
- SHE1 (She1p)
- SHP1 (protein phosphatase regulator SHP1)
- SNF1 (AMP-activated serine/threonine-protein kinase catalytic subunit SNF1)
- TEM1 (Ras family GTPase TEM1)

GO term: establishment of spindle localization
The directed movement of the spindle to a specific location in the cell.
Identifier: GO:0051293
Synonyms: establishment of spindle localisation; spindle positioning
Parent terms: is a microtubule cytoskeleton organization; is a establishment of localization in cell; is a spindle localization; is a establishment of organelle localization
Child terms with annotated genes: establishment of mitotic spindle localization (20); establishment of spindle orientation (18)
